RAPGEF2
Homo sapiens, miEAA, miRTarBase mature

microRNAs (20):
hsa-miR-1-3p, hsa-miR-10a-5p, hsa-miR-10b-5p, hsa-miR-149-5p, hsa-miR-155-5p, hsa-miR-19a-3p, hsa-miR-19b-3p, hsa-miR-29b-2-5p, hsa-miR-335-3p, hsa-miR-335-5p, hsa-miR-339-5p, hsa-miR-3620-3p, hsa-miR-3942-3p, hsa-miR-4720-5p, hsa-miR-5002-5p, hsa-miR-615-3p, hsa-miR-659-3p, hsa-miR-6748-3p, hsa-miR-7152-3p, hsa-miR-8066
